Gene set: BL6510 (FBXO38)
Species: Homo sapiens
Database: Harmonizome dataset NURSA Protein Complexes
Set type: protein complex
Association: protein-protein complex associations by identification of protein in complex recovered using IP-MS
Measurement: protein complex by immuno-precipitation followed by mass spectrometry

Genes (87):
ACTG1 ACTG2 ARB2A ARMC3 BACH1 C4B CAPZA1 CAPZB CCAR2 CCT4 CEP192 CNOT1 CNOT10 CNOT11 CNOT12 CNOT2 CNOT3 CNOT6 CNOT6L CNOT7 CNOT9 CPSF7 CUL2 DDX17 DDX39A
DDX5 DLC1 DSP EEF1A2 EIF4A2 EIF4A3 FBXO38 FHL3 FLNA GTF2I H1-6 HNRNPK HNRNPU HRNR HSP90AA1 HSP90AB1 HSPA1B HSPA2 HSPA5 HSPA6 HSPA8 HSPB1 KBTBD6 KHSRP LMNA
NAT10 NDRG1 NFAT5 NUMA1 PCBP1 PCBP3 PDE10A POLDIP3 RFC4 RFX5 RPL10A RPL11 RPL13 RPL18 RPL4 RPL7 RPLP0 RPS3A RPS4Y2 SEC31A SEPTIN10 SEPTIN6 SEPTIN8 SEPTIN9 SMARCA5
TBC1D4 TOP2A TOP2B TSC2 TUBA3E TUBB TUBB2A TUBB4B TUBB6 USP7 VIM XRCC6
